Organism: Homo sapiens
Source: miEAA, miRWalk Diseases mature

microRNAs (1):
- hsa-miR-298

microRNA set: Pancreatitis
